Interview, Psychological
Homo sapiens, Harmonizome dataset HuGE Navigator Gene-Phenotype Associations

Set type: phenotype
Association: gene-phenotype associations by automated GWAS curation
Measurement: genetic association by text-mining

Genes (41):
ACADS, ADA, ADCYAP1, APOE, BDNF, BMAL1, BMAL2, CLOCK, COMT, CRHR1, CRY2, DISC1, DRD2, DRD3, DRD4, ESR1, FDFT1, FKBP5, FMR1, FXN, GABRA2, GLO1, HTR2A, HTT, KCND2,
NCOA3, NELL1, NOS2, NPAS2, NPY, NR3C1, NR3C2, OPN4, OPRM1, PER2, PLCB4, SLC6A3, SLC6A4, TIMELESS, VIP, VIPR2
